# trans-synaptic signaling by trans-synaptic complex

Organism: Homo sapiens
Source: Gene Ontology annotations
Aspect: biological process
Evidence codes: IDA direct assay; IEA electronic annotation; IMP mutant phenotype

Cell-cell signaling between presynapse and postsynapse mediated by a trans-synaptic protein complex.

Genes annotated directly (3):
- IL1RAP (interleukin 1 receptor accessory protein): involved in, IEA
- IL1RAPL1 (interleukin 1 receptor accessory protein like 1): involved in, IDA (occurs in glutamatergic synapse; occurs in hippocampal formation) PMID:21926414; IMP (occurs in glutamatergic synapse; occurs in hippocampal formation) PMID:21926414
- PTPRD (protein tyrosine phosphatase receptor type D): involved in, IDA (occurs in glutamatergic synapse; occurs in hippocampal formation) PMID:21926414; IMP (occurs in glutamatergic synapse; occurs in hippocampal formation) PMID:21926414

Further genes annotated to more specific terms (13):
GRID1, FARP1, NRXN3, TENM2, CBLN3, CADM1, NRXN1, GRID2, DAG1, EFNB3, CBLN4, CBLN1, CBLN2

Identifier: GO:0099545
Parent terms: is a trans-synaptic signaling
Child terms with annotated genes: retrograde trans-synaptic signaling by trans-synaptic protein complex (4); trans-synaptic signaling by trans-synaptic complex, modulating synaptic transmission (9)
